neural lumen
Mus musculus, Alliance of Genome Resources curated wild-type expression

Identifier: EMAPA:16167
Parent terms: part of neural tube
Aspect: anatomical structure

Genes expressed here (2):
- Daam2 (dishevelled associated activator of morphogenesis 2): (TS17, RNA in situ) PMID:15533824
- Gcnt2 (glucosaminyl (N-acetyl) transferase 2): (TS12, immunohistochemistry) PMID:1964408
